# PMC5021280-pgen.1006307.s004.xlsx-Up-regulated genes-Gene Symbol

Organism: Homo sapiens
Source: Enrichr library Rummagene signatures
Set type: gene sets mined from supplementary tables of open-access papers
Resource: https://rummagene.com/

Labelled up (1213):
A1BG, A4GALT, ABCA5, ABCA7, ABCA8, ABCB7, ABLIM3, ABR, ABTB1, ACADS, ACHE, ACKR3, ACO1, ACOT7, ACTA1, ACTA2, ACTC1, ACTG2, ACTN2, ACTN3, ADAM15, ADAMTS4, ADAMTS8, ADAMTS9, ADD3,
ADGRD1, ADGRF5, ADGRG1, ADM2, ADORA2A, ADPRHL1, ADRB2, AFAP1L1, AGPAT1, AGTRAP, AHCYL2, AHNAK, AHSP, AIF1, AK3, AKR1A1, AKR1B1, AKR1C1, AKR1C2, AKR1C3, AKR1C4, ALAS1, ALAS2, ALDH1A1, ALDH1A2,
ALKBH6, ALOX5AP, AMPD1, ANAPC11, ANAPC13, ANAPC16, ANGPTL7, ANK2, ANKRD1, ANXA7, APBB1, APLP2, APOBEC2, APOBEC3B, APOBEC3D, APOBEC3F, APOBEC3G, APOBEC3H, APOC1, APOD, APOE, APOL1, APOL2, APOL3, APOL4,
APOLD1, ARFRP1, ARHGAP15, ARHGAP24, ARHGAP27, ARHGAP36, ARHGAP8, ARHGEF16, ARHGEF2, ARHGEF5, ARHGEF7, ARL6IP4, ARMCX2, ARPC2, ARRB1, ARRB2, ASB12, ASB5, ASCC1, ASNS, ASPH, ASS1, ATAD2B, ATAD3A, ATAD3B,
ATAD3C, ATG4D, ATG7, ATP1A2, ATP2A1, ATP5F1C, ATP6V0C, ATP6V0E2, ATRN, AURKC, B2M, B4GALT2, BAG6, BATF, BBC3, BBLN, BBX, BCAR1, BCHE, BCL2A1, BCL3, BDKRB2, BEGAIN, BID, BIN1,
BIRC2, BIRC3, BLCAP, BLOC1S1, BLVRA, BLVRB, BMP6, BORCS8-MEF2B, BPGM, BRD9, BRMS1, BTN2A1, BTN2A2, BTN2A3P, C1QA, C1QB, C1QC, C1R, C1RL, C1S, C2CD2, CA11, CA3, CACNB1, CACNG1,
CALCOCO1, CALM2, CAMK2G, CAND2, CAPN3, CARHSP1, CASP4, CASP5, CASP7, CASQ1, CASQ2, CASTOR2, CASTOR3P, CAV1, CAV2, CAV3, CAVIN2, CBX7, CBY1, CCDC28B, CCDC32, CCDC69, CCDC77, CCDC80, CCK,
CCL18, CCL19, CCL2, CCL20, CCL21, CCL22, CCL3, CCL3L1, CCL3L3, CCL4, CCL4L1, CCL4L2, CCL5, CCL8, CCN4, CCND3, CCPG1, CCR7, CCRL2, CD14, CD164, CD200, CD248, CD274, CD36,
CD37, CD40, CD44, CD46, CD48, CD53, CD55, CD59, CD74, CD79B, CD82, CD83, CD8B, CD8B2, CD99L2, CDH15, CDIP1, CDK11A, CDK11B, CDK16, CDKN2D, CDYL, CELF2, CEP112, CEPT1,
CFAP69, CFB, CFD, CFH, CFHR1, CFHR2, CFL2, CFLAR, CGNL1, CHI3L1, CHMP2A, CHMP5, CHODL, CHRDL2, CHRNA1, CHRNB1, CHRND, CHRNG, CHURC1-FNTB, CITED1, CIZ1, CKLF, CKM, CLCN5, CLDND1,
CLEC1A, CLEC2D, CLSTN3, CMPK1, CMSS1, CNIH4, CNTFR, COL6A6, CORO1A, COX14, COX4I2, COX5B, COX6A2, COX6B1, COX7A1, CPA3, CPD, CPED1, CPNE1, CREB5, CREM, CRTAC1, CRYL1, CSDE1, CSF1,
CSF2, CSF2RB, CSF3, CSNK1E, CSNK1G3, CSRP3, CTAGE1, CTAGE15, CTAGE4, CTAGE6, CTAGE8, CTAGE9, CTDP1, CTPS2, CTSL, CTSS, CTSV, CUX1, CX3CL1, CXCL1, CXCL10, CXCL12, CXCL14, CXCL16, CXCL2,
CXCL3, CXCL5, CXCL6, CYB5D2, CYB5R2, CYBA, CYP1A1, CYSTM1, CYTIP, DACT2, DAG1, DBI, DCAF6, DCAF8, DCN, DCPH1, DDR1, DEDD, DEFA5, DENND2D, DENND3, DEPP1, DEPTOR, DES, DHRS7C,
DHX58, DIAPH3, DKK2, DMD, DMTF1, DMTN, DNAJB5, DNAJC12, DNM1L, DNPH1, DOK5, DPH6, DPP4, DPYSL2, DRAM1, DRAM2, DRC11, DTNB, DTX1, DTX2, DUS2, DUSP26, DYSF, ECE1, ECRG4,
EDA, EDN3, EEF1D, EFHD1, EGFLAM, EHBP1L1, EHD1, EIF4EBP3, ELF3, ELMOD3, ELN, ELOVL7, ELP5, EMC2, ENO3, ENOX1, ENPP6, ENTPD2, EOLA1, EOLA2, EPB41L3, EPHA2, EPN2, EPS15, EPS15L1,
EREG, ERG, ETFA, ETHE1, ETS1, EVA1C, EZH2, F10, FABP4, FAM110B, FAM117A, FAM174A, FAM229B, FAR2, FAS, FBP2, FBXO11, FBXW7, FCER1G, FCGR2A, FGF7, FGFR1, FGFR2, FGL2, FGR,
FHL1, FILIP1, FITM1, FLOT2, FLT3LG, FLVCR2, FMC1, FMC1-LUC7L2, FN1, FNDC5, FNTA, FNTB, FOLR2, FOLR3, FTH1, FUS, FXYD1, FXYD6, FXYD6P3, G0S2, GALNT17, GAMT, GAS2, GAS7, GASK1B,
GATM, GBP1, GBP2, GBP3, GCG, GCH1, GFRA1, GFRA3, GIMAP4, GIMAP5, GIMAP7, GJA4, GLIPR2, GMDS, GMFG, GNA15, GNG8, GON4L, GPANK1, GPBP1, GPC4, GPIHBP1, GPR37L1, GPR84, GPRASP1,
GPX1, GPX3, GPX4, GRAMD1A, GRAMD2B, GRB10, GREM1, GRINA, GSAP, GSDME, GSN, GTPBP2, GUCY1B1, GUK1, GYPC, HARS1, HAS3, HBA1, HBA2, HBB, HBD, HBE1, HBG1, HBG2, HBQ1,
HBZ, HCK, HCLS1, HCST, HDAC10, HDAC7, HDAC9, HDGF, HEYL, HIC1, HID1, HIPK3, HIVEP3, HJV, HLA-DRA, HOXC10, HOXD8, HPCAL1, HPGDS, HRC, HSD11B1, HSD11B2, HSP90AB1, HSP90AB3P, HSPB2,
HSPB3, HSPB6, HYAL1, IAH1, ICAM1, ICAM2, IDH3B, IER3, IFI30, IFIT3, IFITM1, IFITM2, IFITM3, IFNAR2, IFNGR2, IFNK, IFT43, IFTAP, IGF1, IGSF1, IGSF10, IGSF11, IGSF3, IGSF8, IKBKB,
IL10, IL10RB, IL15RA, IL1A, IL1B, IL1RN, IL20, IL23A, IL24, IL2RG, IL33, IL34, IL36G, IL36RN, IL3RA, IL4I1, IL6, IL7R, ING4, INHBA, INTS9, IP6K2, IRAK2, IRF2, ISCU,
ISG15, ISG20, ISLR, ITGA7, ITGAV, ITGB1, ITGB1BP2, ITGB2, ITGBL1, ITPA, ITPK1, JDP2, JPH2, JSRP1, JUP, KCNE5, KCNJ8, KCNK2, KCNMB4, KCNN3, KIAA1217, KLF11, KLHL40, KLHL41, KRABD5,
L3MBTL4, LAD1, LAMB3, LAPTM5, LAS1L, LAT, LCN2, LCP1, LDB3, LEMD2, LGALS3BP, LHFPL3, LHX9, LIAS, LIF, LIFR, LIN7B, LMNB1, LMO2, LMOD1, LMOD2, LPP, LPXN, LRIG3, LRMDA,
LRRC32, LRRC39, LRRC49, LRRFIP1, LRTM1, LSP1, LTB, LURAP1, LY6H, LY96, LYAR, LYN, LYPD1, LYPD3, LYRM4, LYRM9, LYZ, MACROD1, MAD2L2, MADCAM1, MAMLD1, MAMSTR, MAP2K3, MAP3K7CL, MAPK8IP3,
MAPKAPK3, MAPKBP1, MARCHF3, MARCHF9, MAZ, MB, MBNL1, MBP, MCRIP1, ME3, MEF2B, MEF2C, MELK, MEOX1, MEPCE, METTL23, MFAP5, MGAT3, MGST2, MIA2, MICOS10-NBL1, MIF4GD, MLH1, MMP1, MMP10,
MMP12, MMP13, MMP3, MOCS1, MON2, MPO, MPP2, MPRIP, MPST, MPZ, MRPL52, MRPS21, MSANTD3, MSC, MSS51, MSTN, MTFP1, MTHFD1L, MTHFD2, MTHFSD, MTURN, MUC1, MUSTN1, MUTYH, MVP,
MYBPC1, MYBPC2, MYBPH, MYF5, MYF6, MYH14, MYH3, MYH8, MYL1, MYL11, MYL2, MYL4, MYL6, MYL6B, MYLK, MYMK, MYO1B, MYOD1, MYOG, MYOM1, MYOM2, MYOM3, MYOT, MYOZ1, MYOZ2,
N4BP2L1, NADK2, NAP1L1, NAPRT, NBL1, NCK2, NCKAP1L, NCOA7, NDP, NDUFB1, NDUFB8, NDUFC1, NDUFS5, NEB, NECTIN2, NEGR1, NEK6, NES, NEXN, NFKB2, NFKBIA, NFKBIB, NFKBIZ, NGF, NHSL3,
NIBAN1, NIBAN2, NINJ1, NIPA1, NIT1, NKAIN4, NKX3-1, NLRP1, NMI, NMRK2, NNAT, NNMT, NOD2, NOS2, NPAS2, NPAS3, NPM1, NPY, NR1D2, NR3C1, NRGN, NRP2, NT5C3B, NTM, NTPCR,
OLFML1, OLFML2A, OLR1, OPTN, ORM1, ORM2, OSMR, OTOF, OXTR, P2RY6, PACSIN2, PANK2, PAOX, PAQR8, PARK7, PARP10, PARVB, PAX7, PCBD1, PCBP2, PCBP3, PCCA, PCDH1, PCED1A, PDCD6,
PDE1A, PDE4B, PDE4DIP, PDE8A, PDE9A, PDGFB, PDLIM5, PDPN, PDZK1IP1, PENK, PERP, PFDN5, PFKM, PGAM2, PHB1, PHLDB3, PI15, PI16, PI4KB, PID1, PIGA, PIGP, PIK3R1, PINX1, PITX1,
PITX3, PKN1, PLA2G2A, PLAAT3, PLAGL1, PLAT, PLAU, PLEK, PLEKHA4, PLEKHG4, PLGRKT, PLP1, PLPP3, PLPP6, PLPP7, PLSCR4, PLXNB1, PML, PMP22, PNMA8B, PNRC1, POC1B, POLB, POLR1D, POLR1H,
POLR3GL, POPDC3, POU2F2, PPARG, PPCS, PPFIBP2, PPHLN1, PPP1R12A, PPP1R1B, PPP1R27, PPP2R3A, PPP2R5D, PPP4R4, PRG2, PRG4, PRKACA, PRNP, PROCR, PRORP, PRR13, PRR32, PRR5, PRR7, PRSS33, PSD3,
PSEN1, PSEN2, PSMA6, PSMB10, PSMB8, PSMB9, PSMC3IP, PSME1, PTGIR, PTGR1, PTGS2, PTP4A3, PTPN12, PTPN2, PTPRA, PTPRCAP, PTPRD, PTX3, PUF60, PUS3, PYGM, QPCT, QTMAN, R3HCC1L, RAB11FIP3,
RAB13, RAB18, RAB24, RAB29, RAB34, RAB5B, RAET1E, RAET1G, RAET1L, RALGDS, RAP1GAP, RAP2C, RAPSN, RARB, RARRES2, RASA1, RASGRP1, RASSF4, RBM24, RBM43, RBMS3, RBP1, RBP7, RBPJ, RCSD1,
RDX, REM1, RETN, RETREG1, REX1BD, REXO4, RFX5, RFX8, RGMA, RGR, RGS1, RGS16, RGS3, RHOF, RHOU, RILP, RMND1, RNASE1, RNF14, RNF144B, RNF145, RNF146, RNF214, RNF41, RPAIN,
RPL11, RPL31, RPL3L, RPL9, RPS24, RPS29, RPS4X, RPS6KA2, RTN2, RTN4, RUFY1, RXRG, S100A3, S100A6, S100A8, S100A9, SAA1, SAA2, SAMHD1, SAMSN1, SATB1, SBK2, SBSN, SCARA5, SCHIP1,
SCN7A, SCT, SDC4, SDCBP2, SDHAF4, SELE, SELENBP1, SELENOM, SELENOW, SEMA4B, SEMA5A, SEPHS1, SEPTIN4, SEPTIN8, SERF1A, SERF1B, SERPINA1, SERPINA3, SERPINB1, SERPINB2, SERPINB9, SET, SETSIP, SGCA, SGCG,
SH3BGR, SH3D19, SHD, SHISA5, SHMT2, SINHCAF, SIPA1, SIRT2, SLC10A3, SLC11A2, SLC13A3, SLC15A3, SLC16A4, SLC1A5, SLC22A1, SLC22A3, SLC25A28, SLC25A3, SLC25A37, SLC27A6, SLC28A3, SLC29A4, SLC37A1, SLC39A14, SLC39A8,
SLC43A2, SLC43A3, SLC4A1, SLC4A2, SLC50A1, SLC6A8, SLC7A2, SLC7A7, SLC7A8, SLC8B1, SLCO3A1, SLITRK4, SLN, SMAD3, SMAD7, SMG6, SMIM1, SMIM19, SMIM29, SMN1, SMN2, SMPX, SMTNL1, SMTNL2, SMUG1,
SMYD1, SNCA, SNX21, SNX3, SOD2, SP1, SP6, SPATA19, SPATC1L, SPG21, SPI1, SPIRE1, SPP1, SPSB2, SQOR, SRGN, SRI, SRL, SRPK1, SRPK3, SRPX, SRSF12, SSPN, SSTR2, ST3GAL4,
ST6GAL1, ST7L, ST8SIA4, STAC, STAC3, STAMBP, STARD8, STAT5A, STEAP1, STEAP1B, STEAP2, STRA6, STRADA, STRADB, STRIP1, STX4, STXBP2, SUPT5H, SYNGR2, SYNJ2, SYNPO2L, SYPL2, SYTL2, TACC2, TAFA3,
TAGLN3, TAOK1, TAP1, TAPBP, TBC1D10A, TBCEL, TBX15, TCAP, TCEAL1, TCEAL9, TCF7, TCF7L2, TCIM, TESK2, TFF3, TGFBR3, TGIF1, TGIF2, THYN1, TIMM17B, TINAGL1, TK2, TLCD1, TLR2, TMBIM1,
TMCC2, TMEFF2, TMEM120A, TMEM130, TMEM134, TMEM176A, TMEM176B, TMEM177, TMEM182, TMEM205, TMEM230, TMEM35B, TMEM38A, TMEM51, TMEM52, TMEM54, TMOD1, TNC, TNF, TNFAIP2, TNFAIP6, TNFAIP8, TNFRSF18, TNFRSF1B, TNFRSF4,
TNFSF10, TNFSF15, TNIP1, TNIP2, TNNC1, TNNC2, TNNI1, TNNI2, TNNT1, TNNT2, TNNT3, TOM1, TOR1AIP2, TPM1, TPM2, TPM3, TPPP3, TPSAB1, TPSB2, TPTEP2-CSNK1E, TRAF1, TREX1, TRIM54, TRIM63, TRMT2A,
TRPT1, TSPAN15, TSPAN33, TSPAN4, TTYH2, TULP3, TYMP, TYROBP, UBE2E2, UBE2E3, UBE2H, UBE2L6, UBE3B, UCP2, ULBP1, ULBP2, ULBP3, UNC45B, UPK3BL1, USP13, USP6NL, VCAM1, VCAN, VGLL2, VPS29,
VSIR, WBP1L, WBP2, WDR5, WDR83, WFDC10A, WFDC10B, WFDC2, WHR1, WNT2, WSCD1, WTAP, XIRP2, YAP1, YWHAZ, YY1AP1, ZBTB17, ZC3H12A, ZC4H2, ZEB2, ZFP36, ZFPM2, ZFTRAF1, ZMYND8, ZNF235,
ZNF277, ZNF32, ZNF385A, ZNF385C, ZNF423, ZNF483, ZNF644, ZNF652, ZNG1A, ZNG1B, ZNG1C, ZNG1E, ZNG1F

Study: PMC5021280
